Relations of Homo sapiens RPL36 in curated interaction databases, through Pathway Commons

RPL36 interacts with AAR2 (BioGRID) [PMID 28515276]; AASDH (IntAct/BioGRID) [PMID 30021884]; AATF (BioGRID) [PMID 31363146]; ABCE1 (BioGRID) [PMID 25659154]; ABT1 (BioGRID) [PMID 33961781]; ACE2 (BioGRID) [PMID 36057605]; AGR2 (BioGRID) [PMID 30575818]; AIMP1 (BioGRID) [PMID 22863883]; AKAP17A (BioGRID) [PMID 33961781]; ANLN (BioGRID) [PMID 31586073]; API5 (BioGRID) [PMID 27684187]; APP (BioGRID) [PMID 21244100, 21832049]; ARIH2 (BioGRID) [PMID 31253590]; ARRB2 (IntAct/BioGRID) [PMID 17620599]; ATG12 (IntAct) [PMID 17353931]; ATG13 (BioGRID) [PMID 35271311]; ATG16L1 (BioGRID) [PMID 30196744]; AURKA (BioGRID) [PMID 32989298]; AURKAIP1 (IntAct/BioGRID) [PMID 29568061]; AURKB (BioGRID) [PMID 31586073]; BAP1 (BioGRID) [PMID 35446349]; BCR (IntAct) [PMID 31585087]; BEND7 (BioGRID) [PMID 33961781]; BIRC3 (BioGRID) [PMID 30948266]; BMI1 (IntAct/BioGRID) [PMID 34316702].
RPL36 interacts with BMP4 (BioGRID) [PMID 27684187]; BMS1 (BioGRID) [PMID 33961781]; BOP1 (BioGRID) [PMID 33961781]; BRCA1 (BioGRID) [PMID 26831064]; BRD4 (BioGRID) [PMID 30554943]; BRDT (BioGRID) [PMID 30554943]; BRIX1 (BioGRID) [PMID 33961781]; BTF3 (BioGRID) [PMID 33644029]; BUD13 (BioGRID) [PMID 33961781]; C7orf50 (BioGRID) [PMID 33961781]; CALM1 (BioGRID) [PMID 35271311]; CALM2 (BioGRID) [PMID 35271311]; CALM3 (BioGRID) [PMID 35271311]; CAND1 (IntAct/BioGRID) [PMID 21145461]; CAPRIN1 (BioGRID) [PMID 35271311]; CAPZB (BioGRID) [PMID 35271311]; CBX1 (BioGRID) [PMID 24981860]; CBX6 (IntAct/BioGRID) [PMID 24981860]; CBX8 (BioGRID) [PMID 24981860]; CCDC106 (BioGRID) [PMID 33961781]; CCDC137 (BioGRID) [PMID 33961781]; CCDC140 (BioGRID) [PMID 33961781]; CCNF (BioGRID) [PMID 36114006]; CDC14B (IntAct/BioGRID) [PMID 27880917]; CDK12 (BioGRID) [PMID 33961781].
RPL36 interacts with CDK2 (BioGRID) [PMID 21319273]; CDK5RAP3 (IntAct) [PMID 17353931]; CEBPZ (BioGRID) [PMID 33961781]; CENPC (BioGRID) [PMID 33961781]; CENPI (BioGRID) [PMID 33961781]; CENPN (BioGRID) [PMID 33961781]; CENPQ (BioGRID) [PMID 33961781]; CENPT (BioGRID) [PMID 33961781]; CENPU (BioGRID) [PMID 33961781]; CEP63 (IntAct) [PMID 35709258]; CFTR (IntAct/BioGRID) [PMID 26618866, 29924966, 31324722]; CHD3 (BioGRID) [PMID 28977666, 33961781]; CHMP4B (BioGRID) [PMID 31586073]; CHMP4C (BioGRID) [PMID 31586073]; CIT (BioGRID) [PMID 31586073]; CLTA (BioGRID) [PMID 35271311]; CMTR1 (BioGRID) [PMID 30320910]; CNBP (IntAct/BioGRID) [PMID 17353931, 28514442, 33961781]; COX15 (IntAct/BioGRID) [PMID 29128334]; CTBP1 (IntAct) [PMID 31041561]; CTCF (BioGRID) [PMID 35271311]; CUL1 (IntAct/BioGRID) [PMID 21145461]; CUL2 (IntAct/BioGRID) [PMID 21145461]; CUL3 (IntAct/BioGRID) [PMID 21145461, 35563538]; CUL7 (BioGRID) [PMID 24711643].
RPL36 interacts with CYLD (BioGRID) [PMID 27591049]; DARS1 (BioGRID) [PMID 22863883]; DAW1 (BioGRID) [PMID 24981860]; DCPS (BioGRID) [PMID 29478914]; DDRGK1 (BioGRID) [PMID 32807901]; DDX10 (BioGRID) [PMID 33961781]; DDX18 (BioGRID) [PMID 26344197, 33961781]; DDX21 (BioGRID) [PMID 33961781, 35271311]; DDX24 (BioGRID) [PMID 33961781]; DDX27 (BioGRID) [PMID 33961781]; DDX31 (BioGRID) [PMID 33961781]; DDX42 (BioGRID) [PMID 22939629]; DDX50 (BioGRID) [PMID 33961781]; DDX51 (BioGRID) [PMID 33961781]; DDX54 (BioGRID) [PMID 33961781]; DDX55 (BioGRID) [PMID 33961781]; DDX6 (BioGRID) [PMID 35271311]; DHX15 (BioGRID) [PMID 22939629]; DHX30 (BioGRID) [PMID 33961781]; DHX8 (BioGRID) [PMID 33961781]; DHX9 (BioGRID) [PMID 35271311]; DKC1 (BioGRID) [PMID 33961781]; DNAJC1 (BioGRID) [PMID 33957083]; DNAJC15 (BioGRID) [PMID 33957083]; DNAJC2 (BioGRID) [PMID 33957083].
RPL36 interacts with DNAJC9 (BioGRID) [PMID 33957083]; DNTTIP2 (BioGRID) [PMID 33961781]; DOT1L (BioGRID) [PMID 35850772]; DRG1 (BioGRID) [PMID 35271311]; DUSP13A (BioGRID) [PMID 27432908]; DUSP13B (BioGRID) [PMID 27432908]; DUSP5 (BioGRID) [PMID 27432908]; DUX4 (IntAct/BioGRID) [PMID 26816005]; EBNA1BP2 (BioGRID) [PMID 33961781]; ECT2 (BioGRID) [PMID 31586073]; EEF1E1 (BioGRID) [PMID 22863883]; EFTUD2 (BioGRID) [PMID 28515276]; EIF1B (IntAct) [PMID 17353931]; EIF2S3 (BioGRID) [PMID 35271311]; EIF3B (BioGRID) [PMID 35271311]; EIF5 (BioGRID) [PMID 35271311]; EIF6 (BioGRID) [PMID 26344197]; EMC9 (BioGRID) [PMID 35271311]; ENY2 (BioGRID) [PMID 35271311]; ERBIN (IntAct) [PMID 31585087]; ESR1 (IntAct/BioGRID) [PMID 21182205, 31527615]; ESR2 (IntAct/BioGRID) [PMID 21182203, 29509190]; EXOSC5 (IntAct/BioGRID) [PMID 26496610]; EZH2 (IntAct/BioGRID) [PMID 26496610, 36517590]; FANCD2 (BioGRID) [PMID 31180492].
RPL36 interacts with FAU (IntAct) [PMID 25901680, 29143818]; FBP1 (BioGRID) [PMID 32041737]; FBXW7 (BioGRID) [PMID 33658012]; FGFR1 (IntAct) [PMID 31585087]; FLT1 (BioGRID) [PMID 33961781]; FMR1 (IntAct) [PMID 32525608]; FN1 (IntAct/BioGRID) [PMID 19738201]; FOXA1 (BioGRID) [PMID 30572598]; FSCN1 (BioGRID) [PMID 31298480]; FTSJ3 (IntAct/BioGRID) [PMID 30021884, 33961781]; FUS (IntAct) [PMID 27460707]; FZR1 (BioGRID) [PMID 33306668]; G3BP2 (BioGRID) [PMID 35271311]; GABARAP (IntAct) [PMID 20562859]; GABARAPL1 (IntAct) [PMID 20562859]; GABARAPL2 (IntAct) [PMID 17353931, 20562859]; GLE1 (BioGRID) [PMID 33961781]; GLYR1 (BioGRID) [PMID 33961781]; GNL2 (BioGRID) [PMID 33961781]; GPATCH4 (IntAct/BioGRID) [PMID 28514442]; GRB2 (IntAct) [PMID 12577067]; GRHL1 (IntAct) [PMID 35013237]; GRSF1 (BioGRID) [PMID 32877691, 33961781]; GSPT1 (BioGRID) [PMID 35271311]; GTPBP10 (BioGRID) [PMID 33961781].
RPL36 interacts with GTPBP4 (BioGRID) [PMID 26344197, 33961781]; GZF1 (BioGRID) [PMID 33961781]; H1-10 (BioGRID) [PMID 24981860]; H2AC11 (BioGRID) [PMID 24981860]; H2AC13 (BioGRID) [PMID 24981860]; H2AC15 (BioGRID) [PMID 24981860]; H2AC16 (BioGRID) [PMID 24981860]; H2AC17 (BioGRID) [PMID 24981860]; H2AX (BioGRID) [PMID 33961781]; H3C1 (BioGRID) [PMID 26527279]; H3C10 (BioGRID) [PMID 26527279]; H3C11 (BioGRID) [PMID 26527279]; H3C12 (BioGRID) [PMID 26527279]; H3C2 (BioGRID) [PMID 26527279]; H3C3 (BioGRID) [PMID 26527279]; H3C4 (BioGRID) [PMID 26527279]; H3C6 (BioGRID) [PMID 26527279]; H3C7 (BioGRID) [PMID 26527279]; H3C8 (BioGRID) [PMID 26527279]; H4C1 (BioGRID) [PMID 30804502]; H4C11 (BioGRID) [PMID 30804502]; H4C12 (BioGRID) [PMID 30804502]; H4C13 (BioGRID) [PMID 30804502]; H4C14 (BioGRID) [PMID 30804502]; H4C15 (BioGRID) [PMID 30804502].
RPL36 interacts with H4C16 (BioGRID) [PMID 30804502]; H4C2 (BioGRID) [PMID 30804502]; H4C3 (BioGRID) [PMID 30804502]; H4C4 (BioGRID) [PMID 30804502]; H4C5 (BioGRID) [PMID 30804502]; H4C6 (BioGRID) [PMID 30804502]; H4C8 (BioGRID) [PMID 30804502]; H4C9 (BioGRID) [PMID 30804502]; HDAC6 (BioGRID) [PMID 35676659]; HERC5 (BioGRID) [PMID 33961781]; HEXIM1 (BioGRID) [PMID 29845934]; HMGB1 (IntAct/BioGRID) [PMID 29721183]; HMGB2 (BioGRID) [PMID 35271311]; HNRNPA2B1 (BioGRID) [PMID 24981860]; HNRNPC (BioGRID) [PMID 24981860]; HNRNPDL (BioGRID) [PMID 22939629]; HNRNPK (IntAct) [PMID 16518874]; HNRNPU (IntAct/BioGRID) [PMID 26496610]; HP1BP3 (BioGRID) [PMID 33961781]; HRAS (IntAct) [PMID 34591642]; HSD17B12 (BioGRID) [PMID 26344197]; ICAM1 (BioGRID) [PMID 23463506]; IGF1R (IntAct) [PMID 31585087]; IGSF8 (BioGRID) [PMID 23463506]; IKBKE (IntAct) [PMID 17353931].
RPL36 interacts with ILF3 (BioGRID) [PMID 35271311]; IMP4 (BioGRID) [PMID 33961781]; INPPL1 (IntAct) [PMID 31585087]; INS (BioGRID) [PMID 32457219]; ITFG1 (BioGRID) [PMID 25437307]; ITGA4 (BioGRID) [PMID 22623428]; JUN (IntAct) [PMID 25609649]; KARS1 (BioGRID) [PMID 22863883]; KBTBD4 (BioGRID) [PMID 33417871]; KDR (IntAct) [PMID 31585087]; KIF14 (BioGRID) [PMID 31586073]; KIF20A (BioGRID) [PMID 31586073]; KIF23 (BioGRID) [PMID 31586073]; KLF15 (IntAct/BioGRID) [PMID 35140242]; KLF16 (IntAct/BioGRID) [PMID 35140242]; KLF8 (IntAct/BioGRID) [PMID 35140242]; KMT2A (BioGRID) [PMID 33961781]; KMT5A (IntAct/BioGRID) [PMID 24981860]; KNOP1 (IntAct/BioGRID) [PMID 28514442, 33961781]; LARP7 (BioGRID) [PMID 26725010, 29845934]; LIN28A (IntAct) [PMID 34816099]; LOXL2 (BioGRID) [PMID 31409639]; LRP4 (IntAct) [PMID 31585087]; LRRK2 (IntAct) [PMID 31046837]; MAGEB2 (IntAct/BioGRID) [PMID 17353931, 33961781].
RPL36 interacts with MAP3K14 (IntAct/BioGRID) [PMID 31980649]; MAP4K2 (BioGRID) [PMID 32640226]; MAP4K3 (BioGRID) [PMID 32640226]; MAP4K4 (BioGRID) [PMID 32640226]; MAPT (IntAct) [PMID 26269332, 35063084]; MATN2 (BioGRID) [PMID 27684187]; MECP2 (IntAct/BioGRID) [PMID 28514442]; MEN1 (BioGRID) [PMID 35850772]; MEPCE (BioGRID) [PMID 29845934]; METAP2 (BioGRID) [PMID 35271311]; METTL14 (IntAct/BioGRID) [PMID 29507755]; MINK1 (BioGRID) [PMID 32640226]; MOV10 (BioGRID) [PMID 33961781]; MPHOSPH10 (BioGRID) [PMID 33961781]; MPHOSPH8 (IntAct/BioGRID) [PMID 26496610]; MRRF (BioGRID) [PMID 32877691]; MSX2 (BioGRID) [PMID 35356984]; MUC12 (IntAct/BioGRID) [PMID 30021884]; MYBBP1A (BioGRID) [PMID 33961781]; MYC (BioGRID) [PMID 29467282, 35013218, 36424410]; MYCN (BioGRID) [PMID 35013218]; MYEF2 (BioGRID) [PMID 33961781]; MYO6 (IntAct) [PMID 29293066]; NCAPH (BioGRID) [PMID 35271311]; NCL (BioGRID) [PMID 27049334, 33961781].
RPL36 interacts with NFX1 (BioGRID) [PMID 31059266]; NIP7 (BioGRID) [PMID 33961781]; NKTR (BioGRID) [PMID 33961781]; NLRP7 (BioGRID) [PMID 33838681]; NMNAT1 (BioGRID) [PMID 33961781]; NOC2L (BioGRID) [PMID 33961781]; NOC3L (BioGRID) [PMID 33961781]; NOL10 (BioGRID) [PMID 33961781]; NOL8 (BioGRID) [PMID 33961781]; NONO (BioGRID) [PMID 22939629]; NOP2 (BioGRID) [PMID 33961781]; NOP53 (BioGRID) [PMID 33961781]; NOP56 (IntAct/BioGRID) [PMID 26496610]; NPM1 (IntAct/BioGRID) [PMID 26496610]; NSA2 (BioGRID) [PMID 33961781]; NSD1 (BioGRID) [PMID 33961781]; NSD2 (BioGRID) [PMID 33961781]; NSUN4 (BioGRID) [PMID 33961781]; NTN1 (BioGRID) [PMID 33961781]; NUCKS1 (BioGRID) [PMID 35271311]; NUDCD2 (BioGRID) [PMID 32665550]; NVL (BioGRID) [PMID 33961781]; OTUD6B (BioGRID) [PMID 36059274]; P2RY6 (IntAct/BioGRID) [PMID 30833792]; PA2G4 (IntAct) [PMID 33479117].
RPL36 interacts with PABPC1 (BioGRID) [PMID 24981860]; PAFAH1B1 (BioGRID) [PMID 37689310]; PAGE4 (BioGRID) [PMID 32698014]; PAK1IP1 (BioGRID) [PMID 33961781]; PAK4 (IntAct) [PMID 29100370]; PAN2 (BioGRID) [PMID 23398456]; PATZ1 (BioGRID) [PMID 33961781]; PCBP1 (BioGRID) [PMID 27684187]; PDCD11 (BioGRID) [PMID 33961781]; PDZD8 (BioGRID) [PMID 35271311]; PER2 (BioGRID) [PMID 35122331]; PES1 (IntAct/BioGRID) [PMID 28514442]; PHB1 (BioGRID) [PMID 27025967]; PIH1D1 (BioGRID) [PMID 28515276]; PINX1 (IntAct) [PMID 17353931]; PLEKHA4 (BioGRID) [PMID 31091453]; POP1 (BioGRID) [PMID 33961781]; PPAN (BioGRID) [PMID 33961781]; PPP1CC (BioGRID) [PMID 30344098]; PRC1 (BioGRID) [PMID 31586073]; PRDM5 (IntAct/BioGRID) [PMID 28514442]; PRKAB1 (IntAct) [PMID 17353931]; PRKN (BioGRID) [PMID 35256949, 35509820]; PRKRA (IntAct/BioGRID) [PMID 17353931, 33961781]; PRP4K (BioGRID) [PMID 33961781].
RPL36 interacts with PRPF8 (BioGRID) [PMID 28515276]; PSPC1 (BioGRID) [PMID 35271311]; PSTPIP1 (IntAct/BioGRID) [PMID 17353931]; PTBP1 (BioGRID) [PMID 22939629]; PTEN (BioGRID) [PMID 31685992]; PTPN11 (IntAct) [PMID 31585087]; PTPN6 (IntAct/BioGRID) [PMID 31980649]; PTPRC (IntAct) [PMID 31585087]; PUM3 (IntAct/BioGRID) [PMID 28514442, 33961781]; PWP2 (BioGRID) [PMID 33961781]; PYHIN1 (BioGRID) [PMID 28077445]; QARS1 (BioGRID) [PMID 22863883]; RACK1 (IntAct/BioGRID) [PMID 25901680, 29143818, 35271311]; RALY (BioGRID) [PMID 24981860]; RANBP9 (BioGRID) [PMID 35833506]; RARA (BioGRID) [PMID 26496610]; RBM28 (BioGRID) [PMID 33961781]; RBM34 (BioGRID) [PMID 33961781]; RBM39 (BioGRID) [PMID 28302793]; RBM42 (BioGRID) [PMID 35271311]; RBM8A (BioGRID) [PMID 35271311]; RBX1 (BioGRID) [PMID 30349055]; RC3H1 (BioGRID) [PMID 30209976]; RC3H2 (BioGRID) [PMID 30209976]; RCHY1 (BioGRID) [PMID 34091597].
RPL36 interacts with RECQL4 (BioGRID) [PMID 29229926]; REXO4 (BioGRID) [PMID 33961781]; RHOBTB1 (BioGRID) [PMID 31871319]; RHOBTB2 (BioGRID) [PMID 31871319]; RIGI (BioGRID) [PMID 32513696]; RIN3 (IntAct/BioGRID) [PMID 32552912]; RIOK1 (BioGRID) [PMID 21081503]; RIOX2 (BioGRID) [PMID 33961781]; RIPK2 (IntAct) [PMID 17353931]; RND2 (BioGRID) [PMID 31871319]; RND3 (BioGRID) [PMID 31871319]; RNF113A (BioGRID) [PMID 35819319]; RNF2 (BioGRID) [PMID 24457600]; RNF4 (BioGRID) [PMID 29180619]; RNPS1 (BioGRID) [PMID 26344197]; RPF1 (BioGRID) [PMID 33961781]; RPF2 (BioGRID) [PMID 33961781]; RPL10 (IntAct/BioGRID) [PMID 26344197, 26496610]; RPL10A (IntAct/BioGRID) [PMID 24981860, 25901680, 26344197, 29143818, 33961781]; RPL10L (IntAct/BioGRID) [PMID 25901680, 26344197, 29143818, 33479117]; RPL11 (IntAct/BioGRID) [PMID 22939629, 25901680, 26344197, 29143818, 33479117, 33961781 and 1 more]; RPL12 (BioGRID) [PMID 26344197, 33961781]; RPL13 (IntAct/BioGRID) [PMID 22863883, 22939629, 25901680, 26344197, 29143818, 33479117 and 1 more]; RPL13A (IntAct/BioGRID) [PMID 25901680, 26344197, 29143818, 33479117, 33961781]; RPL14 (IntAct/BioGRID) [PMID 22939629, 25901680, 26344197, 29143818, 33479117, 33961781].
RPL36 interacts with RPL15 (IntAct/BioGRID) [PMID 22863883, 24981860, 25901680, 26344197, 29143818, 33479117 and 1 more]; RPL17 (IntAct/BioGRID) [PMID 22863883, 25901680, 29143818, 33479117, 33961781]; RPL18 (IntAct/BioGRID) [PMID 22939629, 25901680, 26344197, 29143818, 33479117, 33961781]; RPL18A (IntAct/BioGRID) [PMID 16169070, 25901680, 26344197, 29143818, 33479117, 33961781]; RPL19 (IntAct/BioGRID) [PMID 22939629, 25901680, 26344197, 29143818, 33479117, 35271311]; RPL21 (IntAct/BioGRID) [PMID 22863883, 22939629, 25901680, 26344197, 29143818, 33479117]; RPL22 (IntAct/BioGRID) [PMID 25901680, 26344197, 29143818, 33479117]; RPL23 (IntAct/BioGRID) [PMID 25901680, 26344197, 29143818]; RPL23A (IntAct/BioGRID) [PMID 22863883, 22939629, 25901680, 26344197, 29143818, 33479117]; RPL24 (IntAct/BioGRID) [PMID 25901680, 26344197, 29143818, 33479117, 33961781]; RPL26 (IntAct/BioGRID) [PMID 22863883, 25901680, 26344197, 29143818, 33479117]; RPL26L1 (BioGRID) [PMID 24981860, 26344197, 33961781]; RPL27 (IntAct/BioGRID) [PMID 24981860, 25901680, 26344197, 29143818, 33479117, 33961781]; RPL27A (IntAct/BioGRID) [PMID 22939629, 25901680, 26344197, 29143818, 33479117, 33961781]; RPL28 (IntAct/BioGRID) [PMID 25901680, 26344197, 28514442, 29143818, 33479117]; RPL29 (IntAct/BioGRID) [PMID 24981860, 25901680, 29143818, 33479117, 33961781]; RPL3 (IntAct/BioGRID) [PMID 22939629, 25901680, 26344197, 29143818, 33479117, 33961781]; RPL30 (IntAct/BioGRID) [PMID 22939629, 25901680, 26344197, 28514442, 29143818, 33479117 and 1 more]; RPL31 (IntAct/BioGRID) [PMID 25901680, 26344197, 29143818]; RPL32 (IntAct/BioGRID) [PMID 25901680, 29143818, 33479117, 33961781]; RPL34 (IntAct/BioGRID) [PMID 25901680, 26344197, 29143818, 33479117]; RPL35 (IntAct/BioGRID) [PMID 22939629, 24981860, 25901680, 26344197, 29143818, 33479117]; RPL35A (IntAct/BioGRID) [PMID 25901680, 26344197, 29143818, 33479117]; RPL36A (IntAct) [PMID 25901680, 29143818, 33479117]; RPL36AL (BioGRID) [PMID 33961781].
RPL36 interacts with RPL37 (IntAct) [PMID 25901680, 29143818, 33479117]; RPL37A (IntAct/BioGRID) [PMID 24981860, 25901680, 26344197, 28514442, 29143818, 33479117 and 1 more]; RPL38 (IntAct/BioGRID) [PMID 22939629, 25901680, 26344197, 29143818, 33479117]; RPL39 (IntAct) [PMID 25901680, 29143818, 33479117]; RPL3L (BioGRID) [PMID 26344197, 33961781]; RPL4 (IntAct/BioGRID) [PMID 22939629, 25901680, 26344197, 29143818, 33479117, 33961781 and 1 more]; RPL41 (IntAct) [PMID 25901680, 29143818]; RPL5 (IntAct/BioGRID) [PMID 22939629, 25901680, 26344197, 29143818, 33479117, 35271311]; RPL6 (IntAct/BioGRID) [PMID 22939629, 25901680, 26344197, 29143818, 33479117, 33961781]; RPL7 (IntAct/BioGRID) [PMID 22939629, 24981860, 25901680, 26344197, 29143818, 33479117 and 1 more]; RPL7A (IntAct/BioGRID) [PMID 22863883, 22939629, 24981860, 25901680, 26344197, 29143818 and 3 more]; RPL7L1 (BioGRID) [PMID 33961781]; RPL8 (IntAct/BioGRID) [PMID 22939629, 24981860, 25901680, 26344197, 29143818, 33479117 and 1 more]; RPL9 (IntAct/BioGRID) [PMID 25901680, 26344197, 29143818, 33479117, 33961781]; RPL9P7 (IntAct/BioGRID) [PMID 25901680, 26344197, 29143818, 33479117, 33961781]; RPL9P8 (IntAct/BioGRID) [PMID 25901680, 26344197, 29143818, 33479117, 33961781]; RPLP0 (BioGRID) [PMID 22863883, 24981860, 26344197, 33961781]; RPLP1 (BioGRID) [PMID 26344197, 33961781]; RPLP2 (BioGRID) [PMID 24981860, 26344197, 33961781]; RPS10 (IntAct/BioGRID) [PMID 25901680, 26344197, 29143818]; RPS11 (IntAct/BioGRID) [PMID 25901680, 26344197, 29143818]; RPS12 (IntAct/BioGRID) [PMID 26344197, 29143818]; RPS13 (IntAct/BioGRID) [PMID 25901680, 26344197, 29143818]; RPS14 (IntAct/BioGRID) [PMID 25901680, 26344197, 29143818]; RPS15 (IntAct/BioGRID) [PMID 22939629, 25901680, 26344197, 29143818].
RPL36 interacts with RPS15A (IntAct/BioGRID) [PMID 25901680, 26344197, 29143818]; RPS16 (IntAct/BioGRID) [PMID 22939629, 25901680, 26344197, 29143818, 35271311]; RPS17 (IntAct) [PMID 25901680, 29143818]; RPS18 (IntAct/BioGRID) [PMID 25901680, 26344197, 29143818]; RPS19 (IntAct/BioGRID) [PMID 25901680, 26344197, 29143818]; RPS2 (IntAct/BioGRID) [PMID 25901680, 26344197, 29143818]; RPS20 (IntAct/BioGRID) [PMID 25901680, 26344197, 29143818]; RPS21 (IntAct) [PMID 25901680, 29143818]; RPS23 (IntAct/BioGRID) [PMID 25901680, 26344197, 29143818]; RPS24 (IntAct/BioGRID) [PMID 22939629, 25901680, 29143818]; RPS25 (IntAct/BioGRID) [PMID 22939629, 25901680, 26344197, 29143818]; RPS26 (IntAct/BioGRID) [PMID 25901680, 26344197, 29143818]; RPS27 (IntAct) [PMID 25901680, 29143818]; RPS27A (IntAct/BioGRID) [PMID 25901680, 26344197, 29143818]; RPS28 (IntAct/BioGRID) [PMID 22939629, 25901680, 29143818]; RPS29 (IntAct) [PMID 25901680, 29143818]; RPS3 (IntAct/BioGRID) [PMID 25901680, 26344197, 29143818]; RPS3A (IntAct/BioGRID) [PMID 25901680, 26344197, 29143818, 33961781]; RPS4X (IntAct/BioGRID) [PMID 22939629, 25901680, 26344197, 29143818]; RPS5 (IntAct/BioGRID) [PMID 25901680, 26344197, 29143818]; RPS6 (IntAct/BioGRID) [PMID 22939629, 25901680, 26344197, 29143818, 29568061, 33961781]; RPS7 (IntAct/BioGRID) [PMID 25901680, 26344197, 29143818]; RPS8 (IntAct/BioGRID) [PMID 22939629, 25901680, 26344197, 29143818, 33961781]; RPS9 (IntAct/BioGRID) [PMID 25901680, 26344197, 29143818, 33961781]; RPSA (IntAct/BioGRID) [PMID 25901680, 26344197, 29143818].
RPL36 interacts with RRP15 (BioGRID) [PMID 33961781]; RRP1B (IntAct/BioGRID) [PMID 20926688, 33961781]; RRP8 (BioGRID) [PMID 33961781]; RRS1 (BioGRID) [PMID 33961781]; RSBN1 (BioGRID) [PMID 33961781]; RSL1D1 (BioGRID) [PMID 33961781]; RSL24D1 (BioGRID) [PMID 33961781]; RTCA (IntAct) [PMID 17353931]; S100A7 (BioGRID) [PMID 24981860]; S100A8 (BioGRID) [PMID 24981860]; S100A9 (BioGRID) [PMID 24981860]; SCAF1 (BioGRID) [PMID 33961781]; SCAF4 (BioGRID) [PMID 33961781]; SDAD1 (BioGRID) [PMID 33961781]; SEC61B (BioGRID) [PMID 35271311]; SETD4 (IntAct/BioGRID) [PMID 24981860]; SHF (IntAct) [PMID 31585087]; SNIP1 (BioGRID) [PMID 30404004]; SNRNP70 (BioGRID) [PMID 29802200]; SNW1 (IntAct) [PMID 20467437]; SOX2 (BioGRID) [PMID 34732716]; SPATS2L (BioGRID) [PMID 33961781]; SPDL1 (BioGRID) [PMID 30258100]; SPTY2D1 (BioGRID) [PMID 33961781]; SREK1 (BioGRID) [PMID 33961781].
RPL36 interacts with SRP19 (BioGRID) [PMID 35271311]; SRP68 (BioGRID) [PMID 33961781, 35271311]; SRP72 (BioGRID) [PMID 33961781, 35271311]; SRP9 (BioGRID) [PMID 35271311]; SRPK1 (BioGRID) [PMID 33961781]; SRRM1 (BioGRID) [PMID 33961781]; SRSF1 (BioGRID) [PMID 33961781]; SRSF5 (BioGRID) [PMID 33961781]; SSB (BioGRID) [PMID 35271311]; STAM2 (IntAct) [PMID 31585087]; STAT1 (IntAct) [PMID 31585087]; STAT2 (IntAct) [PMID 31585087]; STAT4 (IntAct) [PMID 31585087]; STAU1 (BioGRID) [PMID 30948266, 33961781, 36232890]; STAU2 (BioGRID) [PMID 33961781]; SURF6 (BioGRID) [PMID 33961781]; TAF1 (BIND) [PMID 12808131]; TAF1A (BioGRID) [PMID 33961781]; TAF1B (BioGRID) [PMID 33961781]; TAF1C (BioGRID) [PMID 33961781]; TAF1D (BioGRID) [PMID 33961781]; TAGLN (IntAct) [PMID 32774160]; TENT4B (BioGRID) [PMID 33961781]; TEX10 (BioGRID) [PMID 33961781]; TFB1M (BioGRID) [PMID 33961781].
RPL36 interacts with TFCP2 (BioGRID) [PMID 31501420]; TNFRSF14 (IntAct) [PMID 17353931]; TNS3 (IntAct) [PMID 31585087]; TOP2A (BioGRID) [PMID 35271311]; TOPORS (BioGRID) [PMID 33961781]; TRAF6 (IntAct) [PMID 17353931]; TRIM25 (BioGRID) [PMID 29117863]; TRIM31 (BioGRID) [PMID 34650049]; TRIM37 (BioGRID) [PMID 33194618]; TRIM56 (BioGRID) [PMID 33961781]; TRIM63 (IntAct) [PMID 31391242]; TRIM67 (BioGRID) [PMID 36215168]; TRIR (BioGRID) [PMID 22939629]; TRMT1L (BioGRID) [PMID 33961781]; TSPYL2 (BioGRID) [PMID 33961781]; TTF1 (BioGRID) [PMID 33961781]; TUT7 (BioGRID) [PMID 33961781]; UBA52 (IntAct/BioGRID) [PMID 25901680, 26344197, 29143818, 33479117]; UBB (BioGRID) [PMID 26344197]; UBC (BioGRID) [PMID 26344197]; UBE2O (BioGRID) [PMID 36273042]; UBL4A (BioGRID) [PMID 23246001]; UFL1 (BioGRID) [PMID 32807901]; URB1 (BioGRID) [PMID 33961781]; URB2 (BioGRID) [PMID 33961781].
RPL36 interacts with USP14 (BioGRID) [PMID 30425250]; USP15 (BioGRID) [PMID 33378683]; VCAM1 (IntAct/BioGRID) [PMID 19738201, 22623428]; VDAC1 (IntAct/BioGRID) [PMID 29128334]; VRK1 (BioGRID) [PMID 28927264]; WDR12 (BioGRID) [PMID 26344197, 33961781]; WWP2 (BioGRID) [PMID 31048545]; XPC (IntAct) [PMID 34591642]; YAP1 (BioGRID) [PMID 31501420]; YTHDC2 (BioGRID) [PMID 33961781]; ZBTB24 (BioGRID) [PMID 33961781]; ZBTB41 (BioGRID) [PMID 33961781]; ZC3H10 (BioGRID) [PMID 33961781]; ZC3H18 (IntAct/BioGRID) [PMID 29298432]; ZC3HAV1 (IntAct/BioGRID) [PMID 28514442, 33961781]; ZCCHC7 (BioGRID) [PMID 33961781]; ZFC3H1 (IntAct/BioGRID) [PMID 30021884]; ZFP62 (BioGRID) [PMID 33961781]; ZKSCAN8 (BioGRID) [PMID 33961781]; ZNF107 (BioGRID) [PMID 33961781]; ZNF16 (BioGRID) [PMID 33961781]; ZNF184 (BioGRID) [PMID 33961781]; ZNF22 (BioGRID) [PMID 33961781]; ZNF317 (BioGRID) [PMID 33961781]; ZNF354A (BioGRID) [PMID 33961781].
RPL36 interacts with ZNF397 (BioGRID) [PMID 33961781]; ZNF445 (BioGRID) [PMID 33961781]; ZNF48 (BioGRID) [PMID 33961781]; ZNF483 (BioGRID) [PMID 33961781]; ZNF512 (BioGRID) [PMID 33961781]; ZNF616 (BioGRID) [PMID 33961781]; ZNF624 (BioGRID) [PMID 33961781]; ZNF629 (BioGRID) [PMID 33961781]; ZNF646 (BioGRID) [PMID 33961781]; ZNF668 (BioGRID) [PMID 33961781]; ZNF689 (BioGRID) [PMID 33961781]; ZNF70 (BioGRID) [PMID 33961781]; ZNF708 (BioGRID) [PMID 33961781]; ZNF746 (BioGRID) [PMID 25315684]; ZNF768 (BioGRID) [PMID 33961781]; ZNF770 (BioGRID) [PMID 33961781]; ZNF777 (BioGRID) [PMID 33961781]; ZNF791 (BioGRID) [PMID 33961781]; ZNF845 (BioGRID) [PMID 33961781]; ZRANB1 (BioGRID) [PMID 35944360]; ZSCAN25 (BioGRID) [PMID 33961781].
RPL36 is in a complex with ACTA2 (CORUM) [PMID 12777385]; ACTG2 (CORUM) [PMID 12777385]; BRIX1 (CORUM) [PMID 12777385]; DDX21 (CORUM) [PMID 12777385]; DHX9 (CORUM) [PMID 12777385]; DICER1 (CORUM) [PMID 17507929]; EBNA1BP2 (CORUM) [PMID 12777385]; EEF1A1 (CORUM) [PMID 12777385]; EEF2 (CORUM) [PMID 12777385]; EIF6 (CORUM) [PMID 17507929]; FAU (CORUM) [PMID 14681386]; FBL (CORUM) [PMID 12777385]; GNL3 (CORUM) [PMID 12777385]; H1-10 (CORUM) [PMID 12777385]; H1-3 (CORUM) [PMID 12777385]; H2BC14 (CORUM) [PMID 12777385]; HNRNPA1 (CORUM) [PMID 12777385]; HNRNPM (CORUM) [PMID 12777385]; HNRNPU (CORUM) [PMID 12777385]; IGF2BP1 (CORUM) [PMID 12777385]; ILF2 (CORUM) [PMID 12777385]; ILF3 (CORUM) [PMID 12777385]; LUC7L2 (CORUM) [PMID 12777385]; LYAR (CORUM) [PMID 12777385]; MOV10 (CORUM) [PMID 17507929].
RPL36 is in a complex with MYBBP1A (CORUM) [PMID 12777385]; NAP1L1 (CORUM) [PMID 12777385]; NCL (CORUM) [PMID 12777385]; NOLC1 (CORUM) [PMID 12777385]; NOP56 (CORUM) [PMID 12777385]; NOP58 (CORUM) [PMID 12777385]; NPM1 (CORUM) [PMID 12777385]; PWP1 (CORUM) [PMID 12777385]; RBM28 (CORUM) [PMID 12777385]; RNA28S5 (IntAct) [PMID 14681455, 25901680, 26684695, 30075139, 34081545, 36517592]; RNA5-8S5 (IntAct) [PMID 14681455, 25901680, 26684695, 30075139, 34081545, 36517592]; RNA5S17 (IntAct) [PMID 14681455, 25901680, 26684695, 30075139, 34081545, 36517592]; RPL10 (IntAct/CORUM) [PMID 12777385, 14681386, 14681455, 25901680, 26684695, 30075139 and 2 more]; RPL10A (IntAct/CORUM) [PMID 12777385, 14681386, 14681455, 17507929, 25901680, 26684695 and 3 more]; RPL10L (IntAct) [PMID 14681455, 25901680, 30075139]; RPL11 (IntAct/CORUM) [PMID 12777385, 14681386, 14681455, 17507929, 25901680, 26684695 and 3 more]; RPL12 (IntAct/CORUM) [PMID 12777385, 14681386, 14681455, 17507929, 25901680, 26684695 and 3 more]; RPL13 (IntAct/CORUM) [PMID 12777385, 14681386, 14681455, 17507929, 25901680, 26684695 and 3 more]; RPL13A (IntAct/CORUM) [PMID 12777385, 14681386, 14681455, 25901680, 26684695, 30075139 and 2 more]; RPL14 (IntAct/CORUM) [PMID 12777385, 14681386, 14681455, 17507929, 25901680, 26684695 and 3 more]; RPL15 (IntAct/CORUM) [PMID 12777385, 14681386, 14681455, 17507929, 25901680, 26684695 and 3 more]; RPL17 (IntAct/CORUM) [PMID 12777385, 14681386, 14681455, 25901680, 26684695, 30075139 and 2 more]; RPL18 (IntAct/CORUM) [PMID 12777385, 14681386, 14681455, 25901680, 26684695, 30075139 and 2 more]; RPL18A (IntAct/CORUM) [PMID 12777385, 14681386, 14681455, 17507929, 25901680, 26684695 and 3 more]; RPL19 (IntAct/CORUM) [PMID 12777385, 14681386, 14681455, 17507929, 25901680, 26684695 and 3 more].
RPL36 is in a complex with RPL21 (IntAct/CORUM) [PMID 12777385, 14681386, 14681455, 17507929, 25901680, 26684695 and 3 more]; RPL22 (CORUM) [PMID 12777385, 14681386]; RPL23 (IntAct/CORUM) [PMID 12777385, 14681386, 14681455, 25901680, 26684695, 30075139 and 2 more]; RPL23A (IntAct/CORUM) [PMID 12777385, 14681386, 14681455, 25901680, 26684695, 30075139 and 2 more]; RPL24 (IntAct/CORUM) [PMID 12777385, 14681386, 14681455, 25901680, 26684695, 30075139 and 2 more]; RPL26 (CORUM) [PMID 12777385, 14681386]; RPL27 (IntAct/CORUM) [PMID 12777385, 14681386, 14681455, 17507929, 25901680, 26684695 and 3 more]; RPL27A (IntAct/CORUM) [PMID 12777385, 14681386, 14681455, 25901680, 26684695, 30075139 and 2 more]; RPL28 (IntAct/CORUM) [PMID 12777385, 14681386, 14681455, 17507929, 25901680, 26684695 and 3 more]; RPL29 (IntAct/CORUM) [PMID 12777385, 14681386, 14681455, 25901680, 26684695, 30075139 and 2 more]; RPL3 (IntAct/CORUM) [PMID 12777385, 14681386, 14681455, 25901680, 30075139]; RPL30 (IntAct/CORUM) [PMID 12777385, 14681386, 14681455, 17507929, 25901680, 26684695 and 3 more]; RPL31 (IntAct/CORUM) [PMID 12777385, 14681386, 14681455, 25901680, 26684695, 30075139 and 2 more]; RPL32 (IntAct/CORUM) [PMID 12777385, 14681386, 14681455, 17507929, 25901680, 26684695 and 3 more]; RPL34 (IntAct/CORUM) [PMID 14681386, 14681455, 17507929, 25901680, 26684695, 30075139 and 2 more]; RPL35 (IntAct/CORUM) [PMID 12777385, 14681386, 14681455, 25901680, 26684695, 30075139 and 2 more]; RPL35A (IntAct/CORUM) [PMID 12777385, 14681386, 14681455, 17507929, 25901680, 26684695 and 3 more]; RPL36A (IntAct/CORUM) [PMID 12777385, 14681386, 14681455, 25901680, 26684695, 30075139 and 2 more]; RPL37 (IntAct/CORUM) [PMID 14681386, 14681455, 25901680, 26684695, 30075139, 34081545 and 1 more]; RPL37A (IntAct/CORUM) [PMID 12777385, 14681386, 14681455, 17507929, 25901680, 26684695 and 3 more]; RPL38 (IntAct/CORUM) [PMID 14681386, 14681455, 25901680, 26684695, 30075139, 34081545 and 1 more]; RPL39 (IntAct/CORUM) [PMID 12777385, 14681386, 14681455, 25901680, 26684695, 30075139 and 2 more]; RPL39L (IntAct) [PMID 14681455, 25901680, 30075139]; RPL3L (IntAct) [PMID 14681455, 25901680, 26684695, 30075139, 34081545, 36517592]; RPL4 (IntAct/CORUM) [PMID 12777385, 14681386, 14681455, 25901680, 26684695, 30075139 and 2 more].
RPL36 is in a complex with RPL41 (IntAct/CORUM) [PMID 14681386, 14681455, 25901680, 26684695, 30075139, 34081545 and 1 more]; RPL5 (IntAct/CORUM) [PMID 12777385, 14681386, 14681455, 25901680, 26684695, 30075139 and 2 more]; RPL6 (IntAct/CORUM) [PMID 12777385, 14681386, 14681455, 25901680, 26684695, 30075139 and 2 more]; RPL7 (IntAct/CORUM) [PMID 12777385, 14681386, 14681455, 17507929, 25901680, 26684695 and 3 more]; RPL7A (IntAct/CORUM) [PMID 12777385, 14681386, 14681455, 17507929, 25901680, 26684695 and 3 more]; RPL8 (IntAct/CORUM) [PMID 12777385, 14681386, 14681455, 25901680, 26684695, 30075139 and 2 more]; RPL9 (IntAct/CORUM) [PMID 12777385, 14681386, 14681455, 25901680, 26684695, 30075139 and 2 more]; RPL9P7 (IntAct/CORUM) [PMID 12777385, 14681386, 14681455, 25901680, 26684695, 30075139 and 2 more]; RPL9P8 (IntAct/CORUM) [PMID 12777385, 14681386, 14681455, 25901680, 26684695, 30075139 and 2 more]; RPLP0 (IntAct/CORUM) [PMID 12777385, 14681386, 14681455, 25901680, 26684695, 30075139 and 2 more]; RPLP1 (IntAct/CORUM) [PMID 12777385, 14681386, 14681455, 17507929, 25901680, 26684695 and 3 more]; RPLP2 (IntAct/CORUM) [PMID 12777385, 14681386, 14681455, 17507929, 25901680, 26684695 and 3 more]; RPS10 (CORUM) [PMID 14681386]; RPS11 (CORUM) [PMID 12777385, 14681386]; RPS12 (CORUM) [PMID 12777385, 14681386]; RPS13 (CORUM) [PMID 12777385, 14681386]; RPS14 (CORUM) [PMID 12777385, 14681386]; RPS15 (CORUM) [PMID 12777385, 14681386]; RPS15A (CORUM) [PMID 12777385, 14681386]; RPS16 (CORUM) [PMID 12777385, 14681386]; RPS17 (CORUM) [PMID 12777385, 14681386]; RPS18 (CORUM) [PMID 12777385, 14681386]; RPS19 (CORUM) [PMID 14681386]; RPS2 (CORUM) [PMID 12777385, 14681386]; RPS20 (CORUM) [PMID 14681386].
RPL36 is in a complex with RPS21 (CORUM) [PMID 14681386]; RPS23 (CORUM) [PMID 12777385, 14681386]; RPS24 (CORUM) [PMID 12777385, 14681386]; RPS25 (CORUM) [PMID 14681386]; RPS26 (CORUM) [PMID 14681386]; RPS27 (CORUM) [PMID 14681386]; RPS27A (CORUM) [PMID 14681386]; RPS28 (CORUM) [PMID 14681386]; RPS29 (CORUM) [PMID 12777385, 14681386]; RPS3 (CORUM) [PMID 14681386]; RPS3A (CORUM) [PMID 12777385, 14681386]; RPS4X (CORUM) [PMID 14681386]; RPS4Y1 (CORUM) [PMID 14681386]; RPS5 (CORUM) [PMID 14681386]; RPS6 (CORUM) [PMID 12777385, 14681386]; RPS7 (CORUM) [PMID 12777385, 14681386]; RPS8 (CORUM) [PMID 12777385, 14681386]; RPS9 (CORUM) [PMID 12777385, 14681386]; RPSA (CORUM) [PMID 14681386]; RSL1D1 (CORUM) [PMID 12777385]; RSL24D1 (CORUM) [PMID 17507929]; SCYL2 (CORUM) [PMID 12777385]; SLC25A5 (CORUM) [PMID 12777385]; SNU13 (CORUM) [PMID 12777385]; SRP14 (CORUM) [PMID 12777385].
RPL36 is in a complex with SRPK1 (CORUM) [PMID 12777385]; TCOF1 (CORUM) [PMID 12777385]; TOP1 (CORUM) [PMID 12777385]; TUBA1A (CORUM) [PMID 12777385]; TUBB1 (CORUM) [PMID 12777385]; TUFM (CORUM) [PMID 12777385]; U2AF1 (CORUM) [PMID 12777385]; U2AF2 (CORUM) [PMID 12777385]; UBA52 (IntAct/CORUM) [PMID 14681386, 14681455, 25901680, 26684695, 30075139, 34081545 and 1 more]; YBX1 (CORUM) [PMID 12777385].